Disease: radiculopathy
Species: Homo sapiens
Database: Alliance of Genome Resources disease annotations
Description: A peripheral nervous system disease that is characterized by the pinching of a nerve root in the spine and has symptoms of pain, weakness, numbness and tingling.
Identifier: DOID:4306
Synonyms: cervical radiculopathies; Cervical Radiculopathy; Nerve Root Avulsion; nerve root avulsions; Nerve Root Compression; Nerve Root Compressions
Parent terms: is a peripheral nervous system disease
Evidence codes: IEA electronic annotation

Associated genes (3):
- ERBB4 (erb-b2 receptor tyrosine kinase 4): marker via orthology, IEA based on Erbb4 (Rno)
- SPP1 (secreted phosphoprotein 1): implicated via orthology, IEA based on Spp1 (Rno)
- TNF (tumor necrosis factor): marker via orthology, IEA based on Tnf (Rno)
